Organism: Homo sapiens
Source: DIANA-TarBase v9

Targets supported by HITS-CLIP (788):
AAMP, AASDHPPT, ABCA3, ABCA9, ABCB1, ABCD2, ACAT1, ACOX1, ACTB, ACTN1, ACVR2A, ADAM10, ADAM23, ADCY1, ADCY2, ADCY5, ADCY9, ADD1, ADD3, ADGRL2, ADGRL3, ADNP, ADSL, AEBP1, AFAP1L2,
AKAP13, AKAP9, AKIRIN2, AKT3, ALDH5A1, AMBP, AMER3, AMOTL1, ANK1, ANKRD44, ANKRD45, ANKRD50, ANKRD52, ANO4, ANO9, AP1G1, AP2B1, AP3D1, AQR, ARFGAP3, ARHGAP21, ARHGAP32, ARHGEF12, ARID1B, ARID4B,
ARMC8, ARPC4, ARPC4-TTLL3, ARRDC3, ASAP3, ASB7, ASPNAT, ATAD2B, ATG4C, ATP1A1, ATP1A3, ATP2A2, ATP2B1, ATP6V1C1, ATP6V1H, ATP9B, ATR, ATRX, ATXN7L1, B3GALT2, B4GALT3, BACE1, BAIAP2, BAZ1B, BAZ2A,
BBS2, BBX, BCAR1, BCL9, BCOR, BCR, BDP1, BHLHE40, BKGD, BLOC1S2, BLTP1, BLZF1, BMERB1, BMPR1B, BMPR2, BOD1L1, BOK, BPNT1, BRAF, BRAP, BRD4, BRINP1, BTAF1, C14orf132, C19orf12,
C2orf68, CA2, CABIN1, CABLES1, CACNA2D1, CACNA2D3, CACNG7, CALM1, CALU, CAMK1G, CAMKK2, CASC3, CBFA2T2, CBLL1, CBX3, CBX4, CC2D2B, CCDC22, CCDC88A, CCT4, CD200, CD81, CDK12, CDK17, CDKL5,
CELF1, CELSR2, CEP170, CEP85L, CGNL1, CHD2, CHD6, CHI3L1, CHL1, CHM, CHRM1, CHST11, CLASP1, CLCN6, CLCN7, CLIP3, CLOCK, CLPB, CLSTN3, CLTC, CNNM2, CNOT6, CNST, CNTNAP5, COG5,
COL24A1, COL3A1, COPS2, CORO1C, COX6B1, CPE, CPEB3, CPLX2, CPSF6, CPSF7, CREB1, CREBBP, CRLF3, CRNKL1, CRY1, CRY2, CRYM, CSDE1, CSMD3, CSNK1D, CSNK2A3, CTCF, CTNNA3, CTSB, CTSH,
CUL1, CUL2, CUL4A, CUX1, CUX2, DAGLB, DAPK3, DARS2, DBP, DCLK1, DDR1, DDRGK1, DDX17, DENND4A, DGKB, DGKD, DHCR24, DHX38, DHX9, DICER1, DIRAS3, DLG1, DLGAP1, DMAC2L, DMXL2,
DNAAF9, DNAJC17, DOCK3, DOCK9, DPP8, DPYSL3, DRG2, DST, DTNA, DUSP8, DYNC2H1, DYNLL1, EAF1, EDIL3, EEPD1, EFHD2, EFR3A, EFTUD2, EGLN1, EIF2B2, EIF2S3, EIF3K, EIF4EBP2, EIF4G2, EIF4G3,
ELAPOR2, ELOVL5, ENC1, ENO1, ENSG00000258677, ENSG00000258728, ENSG00000268083, ENSG00000270099, ENSG00000284057, ENSG00000284431, ENSG00000284461, ENSG00000284952, ENSG00000285283, ENSG00000285505, ENSG00000285777, ENSG00000286001, ENSG00000288520, ENSG00000288841, ENSG00000290315, ENSG00000290318, ENTPD4, EOGT, EPAS1, EPB41L4B, EPHA7,
EPHB1, EPHB6, EPRS1, EPS8, ERLIN1, ERP29, ETFDH, EXO5, EXOC3, FADS2, FAM13B, FAM20C, FAT1, FAT3, FAT4, FBXO21, FDPS, FER, FHDC1, FHOD3, FIG4, FILIP1, FMNL3, FN1, FNIP1,
FOXC1, FOXG1, FRMD4A, FRMPD3, FUBP3, FUS, FUT8, GABARAPL1, GABRA1, GALNT11, GALNT17, GAP43, GFAP, GGT7, GLI3, GNAI2, GNB4, GNB5, GNL2, GNPTAB, GNS, GPD2, GPR12, GPR158, GPR37L1,
GRB10, GRIA2, GRIA4, GRIN1, GRIN2A, GRM5, GSPT2, GTF2A1, GUCY1A1, H2BC13, H2BC21, H2BC4, H2BC6, H3-3B, H3C1, HADH, HCK, HDAC1, HECTD1, HIPK2, HK1, HLA-DRA, HMGB1, HNRNPL, HP1BP3,
HSD17B10, HSP90AA1, HSP90AB1, HSP90B1, HTRA1, HUWE1, IFNGR1, IFT172, IGFBP5, IGHMBP2, INA, INSR, IP6K1, IPCEF1, IPO9, IQCB1, IQCJ-SCHIP1, IQGAP1, ITGA6, ITPK1, ITPR1, ITPRIP, ITSN2, KANSL1, KAT5,
KAT6B, KBTBD3, KBTBD7, KCMF1, KCNA6, KCNC2, KCND2, KCNJ2, KCNMA1, KCNT1, KCNT2, KCTD3, KDM5B, KDM6B, KHDRBS2, KIF1B, KIF21A, KLHDC2, KLHL23, KLHL42, KMT2E, KSR1, LCMT1, LMNA, LMO4,
LNPEP, LPIN1, LRIG2, LRP1B, LRP2, LRRC39, LRRC4, LRRC49, LRRC7, LRTM2, LSM14A, LSS, MACF1, MACROH2A1, MAGI2, MAML1, MAP1A, MAP1B, MAP1LC3B2, MAP2, MAP2K1, MAPK7, MAPK8, MARCHF4, MARCKS,
MARCKSL1, MATCAP2, MATR3, MBNL1, MBOAT2, MCL1, MCTP1, MDGA2, MED12, MED13L, MED15, MET, MIA-RAB4B, MICU3, MIEN1, MIPEP, MLLT10, MMADHC, MMP15, MON2, MORC3, MPG, MPHOSPH9, MPRIP, MRPL38,
MRPS16, MRPS25, MRPS27, MRTFB, MSH6, MT-CO2, MTMR10, MTMR12, MYCBP2, MYO16, NAA15, NAA30, NARF, NAT10, NAV1, NCK1, NCOA2, NCOA3, NCOR2, NDUFB10, NDUFB11, NEDD4, NEMF, NEO1, NHLRC3,
NMNAT2, NMT1, NOD1, NOTCH1, NPHP4, NPTN, NREP, NRIP1, NRXN3, NSUN2, NTM, NUCB1, NUDT15, NUFIP2, NUMB, NUP133, NUP188, OGA, OGFRL1, OGT, OLA1, OLFM2, OPCML, OSBP, OSBP2,
PABIR2, PAFAH1B1, PAK2, PAK5, PAM, PANX2, PAPOLA, PAQR8, PBRM1, PBX3, PCCB, PCDH17, PCDH18, PCDH7, PCDHGC4, PCM1, PCNX1, PDCD6IP, PDE12, PDE4D, PDE8A, PDHB, PDK2, PDPR, PDZD2,
PDZRN3, PFKL, PGP, PHB1, PHF14, PHF20L1, PHF8, PI4KA, PIK3R4, PLA2R1, PLCB1, PLEKHA5, PLEKHB2, PLEKHM2, PLEKHM3, PLPPR5, PLS3, POMP, POSTN, POU2F1, PPIG, PPM1E, PPP1R12A, PPP2R3A, PPP3CB,
PPP6C, PREX2, PRKAB1, PRKAB2, PRKAR2A, PRMT1, PRRC2B, PRUNE2, PSMA7, PSMD2, PTK2, PTOV1, PTPRF, PTPRM, PTPRN2, PTPRO, PTPRT, PTPRU, PTPRZ1, PTRHD1, PTX3, PYGO1, QRICH1, RAB10, RAB4A,
RAB4B, RAB4B-EGLN2, RAB5C, RABGEF1, RAI14, RANBP2, RANBP6, RAPGEF2, RARS1, RB1CC1, RBM39, RBX1, RCN1, REV3L, RFK, RGMA, RHOA, RIC1, RIMS1, RIPK2, RIPOR1, RNASEH1, RNF128, RNF208, RNF213,
ROCK1, ROCK2, RORB, RP2, RPRD2, RPS16, RPS6KA5, RPS6KB1, RSF1, RTF2, RTL6, RTN3, RUSF1, SAFB, SAMD5, SAP130, SCAF11, SCAMP2, SCCPDH, SCHIP1, SCN1A, SCN1B, SCN2A, SCN3B, SCN8A,
SCOC, SDE2, SDHA, SDHB, SEC11C, SEC13, SEC23A, SEL1L, SELENOW, SEMA6A, SENP6, SERBP1, SERPINE1, SERPINE2, SESN1, SESN3, SF1, SF3B4, SFXN1, SGIP1, SH3GLB1, SIKE1, SIN3B, SIPA1L3, SLC12A5,
SLC15A3, SLC16A1, SLC16A4, SLC17A7, SLC1A2, SLC1A3, SLC25A3, SLC25A37, SLC25A46, SLC25A6, SLC2A13, SLC30A7, SLC33A1, SLC35B4, SLC39A14, SLC4A10, SLF1, SMAD2, SMAD5, SMARCAD1, SMARCC1, SMARCD1, SMCHD1, SMG1, SMIM13,
SMU1, SNCB, SNRNP200, SNU13, SNX29, SOBP, SOD1, SPATS2L, SPOCK1, SPPL2A, SPRED1, SPRYD3, SPTLC2, SREK1IP1, SRGAP2, SRPRA, SSTR2, STAM, STIP1, STK39, STRN, STT3A, STT3B, STUM, STX1B,
STXBP1, STXBP3, STXBP5L, STYK1, STYX, SUOX, SUPT16H, SYNCRIP, TAOK1, TBC1D19, TBC1D23, TCF4, TCTN2, TENM1, TENM3, TENT4A, TENT4B, TERF1, TET1, TEX2, TGFBI, THAP11, THOC2, THRAP3, TIMP3,
TIPRL, TJP1, TLK1, TLN1, TLN2, TMEM130, TMEM161B, TMOD2, TMPO, TNFSF10, TNPO1, TNPO2, TNRC6B, TOGARAM1, TOMM20, TOP1, TOP3A, TOX2, TPT1, TRAPPC1, TRAPPC2L, TRHDE, TRIM2, TRIM24, TRIM3,
TSG101, TSHZ1, TSPAN3, TUBB4B, TUBG1, TUBG2, TYW5, UBA1, UBE2G1, UBE2W, UBLCP1, UBR1, UBR2, UBR3, UBR4, UGCG, UGT8, UNC79, UQCC5, USP45, USP48, USP5, USP6NL, USP7, VAMP7,
VARS1, VIM, VPS13A, VPS13D, VPS26A, WAPL, WDFY3, WDR26, WDR44, WDR47, WDR59, WDSUB1, XIRP2, XKR4, XPA, XPO7, XPOT, YAF2, YIPF5, YY1, ZBBX, ZBTB2, ZBTB20, ZC3HAV1, ZCCHC7,
ZDHHC7, ZFAND3, ZFHX3, ZFX, ZHX2, ZKSCAN1, ZMYM1, ZMYM4, ZNF292, ZNF318, ZNF451, ZSWIM8, ZYX

Targets supported by HITS-CLIP, Microarrays (4):
- LAMC1 (laminin subunit gamma 1)
- MAPK9 (mitogen-activated protein kinase 9)
- NEK7 (NIMA related kinase 7)
- NFE2L3 (NFE2 like bZIP transcription factor 3)

Targets supported by Microarrays (35):
- ABR (ABR activator of RhoGEF and GTPase)
- ALDH4A1 (aldehyde dehydrogenase 4 family member A1)
- ARHGAP11A (Rho GTPase activating protein 11A)
- ARMC1 (armadillo repeat containing 1)
- ATP1B4 (ATPase Na+/K+ transporting family member beta 4)
- BZW1 (basic leucine zipper and W2 domains 1)
- C1GALT1 (core 1 synthase, glycoprotein-N-acetylgalactosamine 3-beta-galactosyltransferase 1)
- CCN1 (cellular communication network factor 1)
- CCN2 (cellular communication network factor 2)
- CTNS (cystinosin, lysosomal cystine transporter)
- FSAF1 (40S small subunit processome assembly factor 1)
- GGH (gamma-glutamyl hydrolase)
- IGFBP3 (insulin like growth factor binding protein 3)
- IL12A (interleukin 12A)
- IPO7 (importin 7)
- KBTBD8 (kelch repeat and BTB domain containing 8)
- LHFPL2 (LHFPL tetraspan subfamily member 2)
- LIN7C (lin-7 cell polarity scaffold C)
- MAD2L1 (mitotic arrest deficient 2 like 1)
- MAP1LC3B (microtubule associated protein 1 light chain 3 beta)
- MFN1 (mitofusin 1)
- MRPS34 (mitochondrial ribosomal protein S34)
- NID1 (nidogen 1)
- NINJ1 (ninjurin 1)
- PPP1R14C (protein phosphatase 1 regulatory inhibitor subunit 14C)
- PPP3R1 (protein phosphatase 3 regulatory subunit B, alpha)
- PRAG1 (PEAK1 related, kinase-activating pseudokinase 1)
- RHNO1 (RAD9-HUS1-RAD1 interacting nuclear orphan 1)
- SACS (sacsin molecular chaperone)
- SLC17A5 (solute carrier family 17 member 5)
- SMG5 (SMG5 nonsense mediated mRNA decay factor)
- STARD7 (StAR related lipid transfer domain containing 7)
- UXT (ubiquitously expressed prefoldin like chaperone)
- YEATS4 (YEATS domain containing 4)
- ZNF700 (zinc finger protein 700)

Targets supported by Other (1):
- FGF20 (fibroblast growth factor 20)

microRNA: hsa-miR-433-3p
